Organism: Mus musculus
Source: Alliance of Genome Resources disease annotations
Evidence codes: IEA electronic annotation

Associated genes (4):
- Ifitm1 (interferon induced transmembrane protein 1): implicated via orthology, IEA based on IFITM1 (Hsa)
- Cdk1 (cyclin dependent kinase 1): marker via orthology, IEA based on CDK1 (Hsa)
- Ace (angiotensin I converting enzyme): implicated via orthology, IEA based on ACE (Hsa)
- Ddr2 (discoidin domain receptor family, member 2): implicated via orthology, IEA based on DDR2 (Hsa)

Disease: gallbladder adenocarcinoma
A gallbladder carcinoma that derives from epithelial cells of glandular origin.
Identifier: DOID:3500
Synonyms: adenocarcinoma of the gallbladder
Parent terms: is a adenocarcinoma; is a gallbladder carcinoma
